Organism: Bos taurus
Source: Gene Ontology annotations
Aspect: biological process
Evidence codes: IEA electronic annotation; ISS sequence or structural similarity

Genes annotated directly (1):
- ANGEL2 (angel homolog 2): involved in, IEA; ISS

GO term: negative regulation of tRNA processing
Any process that stops, prevents, or reduces the frequency, rate or extent of tRNA processing.
Identifier: GO:2000236
Synonyms: negative regulation of tRNA maturation
Parent terms: is a negative regulation of gene expression; is a negative regulation of tRNA metabolic process; is a regulation of tRNA processing
Regulates: negatively regulates tRNA processing
